Gene set: tropomyosin binding (GO:0005523)
Species: Caenorhabditis elegans
Database: WormEnrichr library GO Molecular Function AutoRIF Predicted zscore
Set type: genes predicted for the term from their co-expression with genes already linked to it

Genes (200):
gas-1, tax-6, gei-1, R07E3.1, gck-3, K09A9.6, alh-6, ifc-2, unc-95, aqp-7, acs-5, mca-2, tmc-2, hlb-1, atgp-1, blmp-1, mdh-1, mrp-1, C14H10.3, ucr-2.2, inx-13, ifo-1, rig-6, wdr-62, ampd-1,
hsp-25, F46H5.3, unc-53, act-3, nep-2, kin-29, F49E2.2, act-5, F36G3.1, tnt-3, sdha-1, gldi-9, C18B2.5, Y43F8B.1, alp-1, bcat-1, D2092.4, exc-5, ucr-2.1, fut-8, dlk-1, vha-11, Y43E12A.2, test-1, unc-15,
ifa-1, fbxl-4, oac-46, C51E3.9, pept-1, dyc-1, got-1.2, vab-19, lev-11, unc-52, F22E12.1, unc-96, nep-22, F09B12.3, W05B5.1, sem-4, myo-3, F44B9.2, hpo-34, act-1, let-805, pat-12, kvs-5, csq-1, zyx-1,
egl-13, ketn-1, F14B8.5, C14A4.12, vha-13, F35A5.1, cpn-3, eef-1A.2, gly-6, tnt-2, mlc-1, tns-1, F44E2.4, W05F2.4, hum-5, kin-2, F21C10.7, trak-1, ccch-1, tmem-24, gsnl-1, alh-8, mua-6, unc-83, fln-2,
ceh-18, gyg-1, maph-1.1, ncx-1, ctsa-2, Y45F10B.13, itx-1, ifp-1, dnbp-1, atf-4, asb-2, lec-3, ncx-2, nkb-3, ifd-1, C46G7.2, sorb-1, gpd-3, set-30, dec-7, vha-20, gei-15, pqn-22, unc-54, egl-15,
alh-3, ctsa-3.1, mlc-2, nhl-1, F46H5.7, F07A11.4, kola-1, zipt-13, lec-1, gta-1, tsp-14, lim-9, erm-1, eps-8, ifb-1, cah-5, vha-16, aldo-1, gpd-2, unc-82, pat-4, cah-4, inx-5, let-2, dim-1,
dsc-4, myo-2, mct-4, mup-2, ZK1321.4, idhg-2, tric-1B.1, F43B10.1, nep-17, soc-2, tag-343, saeg-1, T23E7.2, deb-1, F35H10.10, jph-1, K09G1.1, nrfl-1, T19D12.1, vha-5, eat-6, exc-7, mig-6, K03B8.6, pes-7,
cor-1, acy-3, T21B6.3, glt-1, atn-1, vha-12, azin-1, lim-8, sma-5, hum-4, dnj-20, zig-12, myo-1, pat-2, fdgt-1, C23H3.2, vha-15, snf-3, egl-44, F40A3.6, pqn-35, mxt-1, T12D8.9, cpna-1, emb-9
